Transcription factor: TCF4 (transcription factor 4)
Species: Homo sapiens
Database: TransmiR v3, literature

Activated microRNAs (8):
- hsa-mir-125b-1: PMID 26968260
- hsa-mir-146a: PMID 24561623
- hsa-mir-181a-2: feedback loop; PMID 21711587
- hsa-mir-181b-2: PMID 21711587
- hsa-mir-21: feedback loop; PMID 21956205
- hsa-mir-34a: feedback loop; PMID 25792709
- hsa-mir-872: HEK-293T, ChIP, Luciferase reporter assay; PMID 36607643
- hsa-mir-940: HepG2, ChIP; PMID 35140333

Repressed microRNAs (3):
- hsa-mir-145: HCT-116, ChIP; PMID 28921929
- hsa-mir-26b: HEK-293T;Panc-1;MIA Paca-2, ChIP; PMID 33871149
- hsa-mir-625: 293 A, ChIP; PMID 34021255

Regulated microRNAs, direction not stated (2):
- hsa-mir-132: HCT-116, ChIP; PMID 28921929
- hsa-mir-484: HCT-116, ChIP; PMID 28921929
